# TEAD4 MCF7 HG19

Organism: Homo sapiens
Source: ChEA3, ENCODE ChIP-seq library
Content: genes bound by the factor in one ENCODE ChIP-seq experiment

Putative targets (134):
ACAD11, ADARB1, AFAP1, AFMID, AGBL5, ALOXE3, AMOTL2, ANG, ANKRD1, ANXA9, ARHGEF6, ARID2, ATAD2, BATF, BCL9L, BNC1, C1QTNF6, CCDC107, CCDC148, CCN2, CDS1, CEP95, CITED2, CLK1, CST6,
DCAF4, DDX5, DPP9, DSCAM-AS1, DYNC2I2, EHD1, EIF4G2, EPC1, ESRP2, FBXL18, FREM2, GINS1, GLIPR1L1, GREB1, GSTA4, GSTP1, GUCA2A, HCFC1R1, HDAC7, HES1, HES7, HMGN4, HSPB1, IER2, ITGB2,
KLHL5, KMT2E, KMT2E-AS1, KNL1, KRTAP3-1, LATS2, LINC00111, LINC00273, LMCD1, LSM14A, MACC1, MALAT1, MIR4429, MIR4472-2, MIR4492, MIR4505, MIR4521, MIR4638, MIR4698, MIR554, MIR612, MIRLET7I, MUCL3, MYL12A, MYL12B,
MYNN, NDUFS7, NEMF, PARP2, PDZK1, PIWIL3, PKP4, PLEKHG2, POC1A, POLG, POLR1G, POLR3E, PPP1R13L, PPP6R3, PRR11, PRSS22, PTPN14, RARG, RBL2, RBM17, RMRP, RNASE4, RPPH1, SALL4, SCAND3,
SCARNA27, SEMA3B, SEMA3C, SERPINA3, SGK3, SH2D3A, SHF, SKA2, SLC37A3, SLC45A4, SMARCD2, SNORA11B, SRI, SSR3, SSR4P1, ST6GALNAC1, STX10, TEAD1, TFF1, THOC6, TIA1, TK1, TNFRSF12A, TPD52L1, TRA2B,
TRIM41, TRIM7, VTRNA1-2, VTRNA1-3, WDR74, ZBED5, ZC3H6, ZG16, ZMYND11
